TG(18:3(6Z,9Z,12Z)/18:3(9Z,12Z,15Z)/18:3(9Z,12Z,15Z))
Homo sapiens, Harmonizome dataset HMDB Metabolites of Enzymes

Link: http://www.hmdb.ca/metabolites/HMDB53174
Set type: metabolite
Association: protein-metabolite associations by manual literature curation
Measurement: association by literature curation

Genes (34):
APOA1 APOA4 APOA5 APOB APOC3 APOE CD36 CEL CES1 CETP CPT1A CPT1B CPT2 DGAT1 DGAT2 LIPA LIPC LIPE LIPF LIPG LPL MGLL MOGAT1 MOGAT2 MOGAT3
MTTP P4HB PLB1 PNLIP PNLIPRP1 PNLIPRP2 PNPLA3 PNPLA4 SLC27A1
